Relations of Homo sapiens NRG3 in curated interaction databases, through Pathway Commons

NRG3 interacts with DISC1 (IntAct) [PMID 31413325]; ERBB4 (HPRD) [PMID 9275162]; HNRNPL (BioGRID) [PMID 28611215]; PTPN21 (BioGRID) [PMID 25681686].